Gene set: gm3
Species: Homo sapiens
Database: Harmonizome dataset GeneRIF Biological Term Annotations
Set type: biological term
Association: gene-biological term associations from literature-supported statements describing functions of genes
Measurement: association by literature curation

Genes (19):
PLAUR, MMP2, VEGFA, LGALS8, NEU3, EGFR, ITGB1, HGF, CAV1, SNCA, ST3GAL5, PLAU, RPS6KB1, GNE, TGFB1, MAPK14, MMP9, ERBB2, ZAP70
